microRNA set: mmu04320 Dorso ventral axis formation
Species: Mus musculus
Database: miEAA, miRWalk Pathways mature

microRNAs (23):
- mmu-let-7b-5p
- mmu-miR-124-3p
- mmu-miR-136-5p
- mmu-miR-146a-5p
- mmu-miR-150-5p
- mmu-miR-15a-5p
- mmu-miR-17-5p
- mmu-miR-181a-5p
- mmu-miR-206-3p
- mmu-miR-223-3p
- mmu-miR-26a-5p
- mmu-miR-297a-5p
- mmu-miR-30a-5p
- mmu-miR-320-3p
- mmu-miR-324-3p
- mmu-miR-326-3p
- mmu-miR-340-5p
- mmu-miR-34a-5p
- mmu-miR-425-5p
- mmu-miR-541-5p
- mmu-miR-758-3p
- mmu-miR-7b-5p
- mmu-miR-9-5p
